Organism: Homo sapiens
Source: Rat Genome Database disease ontology annotations
Evidence codes: EXP inferred from experiment; IAGP association of genotype and phenotype; ISS sequence or structural similarity

Genes annotated directly (1):
- DCN (decorin): EXP from CTD; IAGP from ClinVar; IAGP from OMIM; 3 more

Disease: congenital stromal corneal dystrophy
A stromal dystrophy that is characterized by the presence of bilateral corneal opacities that can be seen at or shortly after birth.
Identifier: DOID:0060445
Synonyms: congenital hereditary stromal dystrophy; congenital hereditary stromal dystrophy of the cornea; congenital stromal dystrophy of the cornea; CSCD; DCN-RELATED CONDITION; decorin-associated congenital stromal corneal dystrophy
Parent terms: is a stromal dystrophy; is a physical disorder
